GO term: longitudinal sarcoplasmic reticulum
Species: Mus musculus
Database: Gene Ontology annotations
Description: The portion of the free sarcoplasmic reticulum consisting of longitudinal tubules that connect terminal cisternae.
Identifier: GO:0014801
Parent terms: is a cellular anatomical structure; part of sarcoplasmic reticulum
Aspect: cellular component
Evidence codes: IDA direct assay; ISO sequence orthology

Genes annotated directly (2):
- Atp2a2 (ATPase, Ca++ transporting, cardiac muscle, slow twitch 2): located in, ISO
- Dhrs7c (dehydrogenase/reductase 7C): located in, IDA (part of cell of skeletal muscle; part of skeletal muscle tissue) PMID:21995425; IDA PMID:21995425
